# visual perception

Organism: Homo sapiens
Source: Harmonizome dataset GO Biological Process Annotations 2015
Set type: biological process

The series of events required for an organism to receive a visual stimulus, convert it to a molecular signal, and recognize and characterize the signal. Visual stimuli are detected in the form of photons and are processed to form an image. (Gene Ontology, GO_0007601)

Genes (185):
ABCA4, ABCC6, ABLIM1, ADGRV1, AIPL1, AOC2, ARL6, ARR3, ATXN7, BBS1, BBS10, BBS2, BBS4, BBS5, BBS7, BBS9, BEST1, BFSP2, CABP4, CACNA1F, CACNB2, CDH23, CDH3, CHM, CHRNB2,
CLDN19, CLN6, CLN8, CLRN1, CNGA1, CNGA3, CNGB1, CNGB3, CNNM4, COL11A1, COL18A1, COL1A1, COL2A1, CRX, CRYBA1, CRYBA4, CRYBB1, CRYBB2, CRYBB3, CRYGA, CRYGB, CRYGC, CRYGD, CRYZ, CYP1B1,
CYP4V2, DHRS3, DLL4, DNAJC19, EFEMP1, EML2, EPAS1, EYA3, EYA4, FAM161A, FSCN2, GABRR2, GJA3, GJA8, GJC1, GJD2, GLRA1, GLRB, GNAT1, GNAT2, GPR143, GPR179, GRK1, GRK7, GRM8,
GUCA1A, GUCA1B, GUCA1C, GUCY2D, GUCY2F, HMCN1, HPS1, IMPG1, IMPG2, IRX5, KCNJ10, KERA, KIFC3, KRT12, LAMB2, LAMC3, LRAT, LUM, MIP, MKKS, MYO3A, MYO3B, MYO5A, MYO7A, MYO9A,
NDP, NOB1, NR2E1, NR2E3, NRL, NXNL2, NYX, OAT, OCLM, OPA1, OPA3, OPN1SW, OPN4, OPN5, PAX2, PAX6, PCARE, PDC, PDCL, PDE6A, PDE6B, PDE6C, PDE6D, PDE6G, PDE6H,
PITPNA, POU4F3, POU6F2, PPEF2, PPT1, PRCD, PRPH2, PRR4, RABGGTA, RABGGTB, RAX, RAX2, RBP3, RCVRN, RD3, RDH10, RDH12, RDH5, RDH8, RGR, RGS16, RGS9, RHO, RIMS1, RLBP1,
ROM1, RP1, RP2, RPE65, RPGR, RPGRIP1, RRH, RS1, SAG, SFRP5, SIX3, SIX6, SLC24A1, SLC24A2, SLC45A2, SLITRK6, SOX14, SPATA7, TACSTD2, TGFBI, TH, TIMP3, TRPM1, TULP1, TULP2,
TYR, UNC119, USH2A, VAX2, VSX1, VSX2, WDR36, WFS1, ZIC2, ZNF513

Link: http://amigo.geneontology.org/amigo/term/GO:0007601
